Transcription factor: imb-1 (Importin N-terminal domain-containing protein)
Species: Caenorhabditis elegans
Database: TransmiR v3, ChIP-seq

Level 1: binding at a predicted promoter (6):
cel-mir-52, cel-mir-239a, cel-mir-235, cel-mir-51, cel-mir-249, cel-mir-230

Level 2: binding at a promoter supported by high-throughput data (1):
cel-mir-1823
